regulation of translational termination
Mus musculus, Gene Ontology annotations

Any process that modulates the frequency, rate or extent of translational termination.

Identifier: GO:0006449
Parent terms: is a regulation of translation; is a regulation of protein-containing complex disassembly
Regulates: regulates translational termination
Child terms with annotated genes: positive regulation of translational termination (1)
Aspect: biological process
Evidence codes: IBA biological aspect of ancestor; IEA electronic annotation; ISO sequence orthology; ISS sequence or structural similarity

Genes annotated directly (5):
- Etf1 (eukaryotic translation termination factor 1): involved in, IEA; ISO
- Gspt1 (G1 to S phase transition 1): involved in, ISS; IEA; ISO
- Ogfod1 (2-oxoglutarate and iron-dependent oxygenase domain containing 1): involved in, ISS; IBA; IEA; ISO
- Shfl (shiftless antiviral inhibitor of ribosomal frameshifting): involved in, ISS; IEA; ISO
- Upf1 (UPF1 RNA helicase and ATPase): involved in, ISS; IEA; ISO

Further genes annotated to more specific terms (1):
Jmjd4
